lnc-BAZ2B (BAZ2B antisense RNA 1)
Homo sapiens, LncTarD

Positively regulated targets (1):
- BAZ2B (bromodomain adjacent to zinc finger domain 2B): Asthma, cell viability(+);inflammatory response(+); PMID 32712329
